Organism: Homo sapiens
Source: ChEA3 tissue library, prostate
Content: genes co-expressed with the factor in samples of this tissue

Co-expressed genes (300):
HOXA4, RP11-330H6.5, DGKI, SAP25, RP9P, PSD2, DAZ2, POU2F3, DMRTB1, RP1-302G2.5, PLA2G4A, TSPAN12, HMX2, CNR1, ACTG1P22, NOXO1, HEPACAM2, CLDN22, DAZ1, HMX3, POU2AF2, PIK3R5, OPN1SW, H1-9P, LZTS1,
TUBB2B, TLX3, RGS21, CORO2B, MFNG, GCK, SPIB, RSPO4, UNC5CL, RBM38, PDCL2, OLIG1, AC005682.6, TNFSF8, TMEM108, LIN28B, BMX, TRIM50, APOM, RGS13, NME8, OLIG2, SOX2, UBE2QL1, IGHV5-78,
NMU, RP11-529A4.12, KCNB2, RP1-13D10.2, MYCN, MATK, RCOR2, APOBEC1, IRAG2, IL17RB, AVIL, CLEC5A, AVPR2, HLA-DPB2, TMPRSS5, SIT1, SH2D6, AC008592.3, RP3-395C13.1, ALOX5, ATP2A3, ISM2, FGF17, NSUN5P2, GUCA1A,
TRPM5, MIR9-1HG, CLPSL2, ADAMDEC1, MYBPC2, GNG13, AF186192.5, FADS2B, PRPH2, CNPY1, USP41P, TRBV28, HOXA3, HTR3E, NRTN, PSMB8, SPDYE17, AGER, C6orf15, GNRH1, AIF1, MCCD1, GPIHBP1, RP11-467H10.1, RPL29P19,
LRRIQ4, HCK, ATP6V1G2, COL9A3, CENPV, ALKAL1, LY6H, ACTL8, TMEM171, DOK2, WNT16, ESX1, SMTNL2, CCDC152, LUZP6, CD14, BNIP5, GNAT3, AC011380.8, DEF6, CLIC5, CPB1, GPSM3, SOX17, DLX5,
AC004985.12, RP11-374M1.9, ARHGEF19, C7orf33, FHL5, RP11-844G16.1, AC004945.1, HEY2, RP4-756H11.5, OTOF, GPR150, PILRA, COL1A2, KCNIP4, DRD5, ASS1P12, DRD5P2, CLPS, CNTN6, DLX6, HK3, NCF4, SVOPL, DRD5P1, RPL23AP84,
RPSAP47, CAMP, MARCO, LVRN, GFI1B, GTF2A1L, HOXC10, CRIP3, RP11-62H7.2, RP11-365F18.1, KCNK17, BNIP3P11, ASCL2, HOXC5, HSPA2, PGAM1P6, DEFA4, OR7E125P, DPYSL5, RP11-521C10.1, CMAHP, WDR86, HOXC11, FNDC1, CH17-13I23.2,
CRYGN, PRRT1, RP11-163E9.2, TSPO2, TUBB2BP1, DEFA8P, SCN3A, PRSS29P, PRRT4, KCNJ4, TAMALIN, RNF152P1, NUS1P2, OLFM3, SUCNR1, ASS1P1, GZMA, UGT3A2, VMA22, HOXA1, STX11, MSRB1P1, TRBV6-5, RP11-79D8.2, MEOX2,
DEFA1, INSM1, CCIN, TTYH1, RP9, RP11-251G23.2, TPT1P5, SPATA9, UCP2, DEFA3, CTC-224D3.1, MEIKIN, PAQR9, TREML2, DPYSL3, LRRC73, GTF2IRD1P1, ARHGAP4, NKAIN1P1, DAZ4, NPL, LOXL3, STK38, CFAP144P1, ZNF804A,
LAMTOR4, ITLN1, PCARE, CHAT, NKAIN2, RP11-532F6.2, PKD1L1, MTMR7, NCF1C, HMGN3, CNPY4, AKR1B1, CRB3P1, CCL26, RP11-116B13.1, ARAP3, ZNF815P, TRIM10, CRYGS, GFRA2, SNRPCP3, TRAT1, CLVS1, LTC4S, DUSP23,
DEFA1B, TREM1, XCL2, AC087650.1, LEP, MICD, RGS14, SERTAD4, TREML3P, GUCA1B, HS3ST5, RP11-652G5.2, RP1-199J3.5, GPR25, SPP1, CD36, TMEM243, TRBV20-1, KBTBD2, CTD-2545M3.6, RHAG, RP11-17P16.2, FCER1G, PKMP3, MYOZ3,
CLCN1, OGDHL, RP11-358N4.3, PPT2-EGFL8, SPSB4, VOPP1, DOK3, PRKAG3, RP11-345F18.1, ZSCAN9, RP4-744I24.4, SLC22A16, BHLHE22, NDUFB4P11, DPY19L1P1, CETN4P, DRC1, ECHDC1, GZMK, TLR9, KEL, FRMD1, ARPP21, YWHABP1, NOD1

Transcription factor: HOXA2 (homeobox A2)
